Relations of Homo sapiens IGKV3-11 in curated interaction databases, through Pathway Commons

IGKV3-11 interacts with CFTR (IntAct) [PMID 29924966].